Organism: Homo sapiens
Source: Harmonizome dataset GO Biological Process Annotations 2025
Set type: biological process
Association: gene-biological process associations from curated gene annotations
Measurement: association by literature curation

Genes (1):
- FOXD1 (forkhead box D1)

Set: renal capsule development
The process whose specific outcome is the progression of the renal capsule over time, from its formation to the mature structure. The renal capsule is the tough fibrous layer surrounding the kidney, covered in a thick layer of perinephric adipose tissue. It provides some protection from trauma and damage. During development, it comprises a single layer of flattened cells that lie just above the cortical stroma and the condensed mesenchyme of the nephrogenic zone. It is in this region that the early stages of nephron induction and formation of new generations ureteric bud branches occur, as the kidney expands. (Gene Ontology, GO_0072127)
Link: http://amigo.geneontology.org/amigo/term/GO:0072127
